aplasia/hypoplasia affecting bones of the axial skeleton
Homo sapiens, Harmonizome dataset HPO Gene-Disease Associations

Absence (due to failure to form) or underdevelopment of bones of the axial skeleton. (Human Phenotype Ontology, HP_0009122)

Link: http://compbio.charite.de/hpoweb/showterm?id=HP:0009122
Set type: phenotype
Association: gene-phenotype associations by mapping disease genes to disease phenotypes
Measurement: association by data aggregation

Genes (451):
A2ML1, ABCC9, ABCD3, ABCD4, ACTB, ACTG1, ACTG2, ACVR1, ADAMTS10, ADAMTS2, AGA, AHDC1, ALG1, ALPL, ALX3, AMER1, ANK1, ANKRD11, ANTXR1, ARID1B, ARSB, ARVCF, ARX, ASNS, ASXL1,
ATP7A, ATR, ATRIP, ATRX, AXIN2, B3GALT6, B3GAT3, B3GLCT, B4GALT7, B9D1, B9D2, BANF1, BAZ1B, BDNF, BLM, BMP4, BMPER, BPNT2, BRAF, BRCA2, BRIP1, BUB1, BUB1B, BUB3, C12orf57,
CANT1, CASK, CC2D2A, CCBE1, CCDC22, CD96, CDC6, CDKL5, CDT1, CEP152, CEP290, CEP57, CHD7, CHL1, CHN1, CHRNA1, CHRND, CHRNE, CHRNG, CHST14, CHUK, CILK1, CLCF1, CLIP2, CNTN4,
COL10A1, COL11A1, COL11A2, COL1A1, COL1A2, COL2A1, COL3A1, COMP, COMT, COX7B, CPAP, CRBN, CREBBP, CRLF1, CTDP1, CTNND2, CTSK, CUL7, CYP1B1, D2HGDH, DCHS1, DDR2, DHCR24, DHCR7, DHODH,
DIS3L2, DNA2, DNAI1, DNMT3B, DOCK6, DOK7, DPAGT1, DPM1, DPM2, DYM, DYNC2H1, DYNC2I1, DYNC2I2, ECEL1, EDA, EDARADD, EDN1, EFEMP2, EFNB1, EFTUD2, EIF2AK3, EIF4A3, ELN, EMG1, EP300,
EPG5, ERBB3, ERCC1, ERCC2, ERCC4, ERCC5, ERCC6, ESCO2, EVC, EVC2, EXT1, EYA1, EZH2, FAM20C, FANCA, FANCB, FANCC, FANCD2, FANCE, FANCF, FANCG, FANCI, FANCL, FANCM, FAT4,
FBN1, FBN2, FGD1, FGF10, FGF20, FGF3, FGFR1, FGFR2, FGFR3, FIG4, FLII, FLNA, FLNB, FLVCR2, FNBP4, FOXC1, FOXE1, FRAS1, FREM2, FUCA1, FUZ, GALNS, GBA1, GHR, GJA1,
GLB1, GLE1, GLI2, GLI3, GNAI3, GNPAT, GNPTAB, GP1BB, GPC6, GRIP1, GSC, GTF2I, GTF2IRD1, GUSB, H19, HBA1, HBA2, HCCS, HDAC6, HDAC8, HDAC9, HIRA, HMGA2, HOXB1, HOXD13,
HRAS, HSD17B4, HSPG2, HYLS1, IDUA, IFT122, IFT140, IFT172, IFT43, IFT80, IGBP1, IGF1, IHH, IL11RA, INPPL1, IRF6, ITGA8, KAT6B, KCNJ2, KDM5C, KIF7, KIFBP, KLHL41, KRAS, LBR,
LEMD3, LETM1, LIFR, LIG4, LIMK1, LMNA, LMX1B, LRP4, LRP5, LTBP3, LTBP4, MAFB, MBD5, MECP2, MED12, MKS1, MMP2, MNX1, MSX1, MSX2, MYCN, MYH3, MYH8, NAA10, NALCN,
NBN, NECTIN1, NEK1, NELFA, NFIX, NHEJ1, NIPBL, NKX3-2, NOG, NOTCH2, NRAS, NSD1, NSD2, NSDHL, NSUN2, OCLN, OCRL, OFD1, ORC1, ORC4, ORC6, OTX2, PALB2, PAX1, PAX3,
PAX6, PAX9, PCNT, PEPD, PEX1, PEX10, PEX11B, PEX12, PEX13, PEX14, PEX16, PEX19, PEX2, PEX26, PEX3, PEX5, PEX6, PEX7, PGM1, PHGDH, PIEZO2, PIGA, PIGN, PIK3R1, PITX2,
PKHD1, PLA2G6, PLCB4, POC1A, POLD1, POLR1C, POLR1D, POMGNT1, PORCN, PQBP1, PREPL, PRKAR1A, PRRX1, PSAT1, PTCH1, PTCH2, PTDSS1, PTEN, PTF1A, PTH1R, PTPN11, PUS1, RAB18, RAB23, RAB33B,
RAB3GAP1, RAB3GAP2, RAB40AL, RAD21, RAD51C, RAF1, RAI1, RAPSN, RARB, RB1, RBBP8, RBM10, RBM8A, RECQL4, RET, RFC2, RIPK4, RIT1, RMRP, RNU4ATAC, ROR2, RPGRIP1, RPGRIP1L, RPL5, RPS19,
RUNX2, SATB2, SC5D, SCARF2, SCN4A, SEMA3E, SEMA5A, SERPINH1, SETBP1, SETD5, SF3B4, SH2B1, SH3PXD2B, SHOX, SIM1, SIX1, SIX5, SIX6, SKI, SLC12A6, SLC25A19, SLC26A2, SLC2A10, SLC35A3, SLC35D1,
SLC3A1, SLCO5A1, SLX4, SMAD4, SMC1A, SMC3, SMOC1, SOS1, SOX2, SOX9, SP7, SPEG, SPRED1, STAC3, STAMBP, STRA6, SUFU, SULF1, SUMF1, TBC1D20, TBCE, TBL2, TBX1, TBX15, TBX3,
TBX4, TCOF1, TCTN2, TCTN3, TFAP2A, TGFA, TGFB2, TGFBR1, TGFBR2, TMCO1, TMEM216, TMEM231, TMEM67, TMEM70, TNNI2, TNNT3, TP63, TPM2, TRAPPC2, TRIM37, TRIP11, TRPS1, TRPV4, TTC21B, TWIST1,
UBA1, UBB, UBE3A, UBE3B, UFD1, UPF3B, VANGL1, VPS13B, VPS33B, WASHC5, WDPCP, WDR35, WNT10A, WNT3, WNT5A, WNT7A, WT1, XYLT1, YARS2, ZBTB18, ZBTB20, ZBTB24, ZC4H2, ZDHHC9, ZMPSTE24,
ZNF335
